Set: telomere capping
Species: Homo sapiens
Database: Harmonizome dataset GO Biological Process Annotations 2025
Description: A process in which telomeres are protected from degradation and fusion, thereby ensuring chromosome stability by protecting the ends from both degradation and from being recognized as damaged DNA. May be mediated by specific single- or double-stranded telomeric DNA binding proteins. (Gene Ontology, GO_0016233)
Link: http://amigo.geneontology.org/amigo/term/GO:0016233
Set type: biological process
Association: gene-biological process associations from curated gene annotations
Measurement: association by literature curation

Genes (15):
- STN1 (STN1 subunit of CST complex)
- MRE11 (MRE11 double strand break repair nuclease)
- TERF2 (telomeric repeat binding factor 2)
- PRKDC (protein kinase, DNA-activated, catalytic subunit)
- ARTN (artemin)
- TERF2IP (TERF2 interacting protein)
- TEN1 (TEN1 subunit of CST complex)
- TERF1 (telomeric repeat binding factor 1)
- ACD (ACD shelterin complex subunit and telomerase recruitment factor)
- TFIP11 (tuftelin interacting protein 11)
- DCLRE1B (DNA cross-link repair 1B)
- RAD50 (RAD50 double strand break repair protein)
- TINF2 (TERF1 interacting nuclear factor 2)
- CTC1 (CST telomere replication complex component 1)
- POT1 (protection of telomeres 1)
